# circadian behavior

Organism: Mus musculus
Source: miEAA, miRPathDB GO Biological process mature

microRNAs (5):
- mmu-miR-151-3p
- mmu-miR-1a-3p
- mmu-miR-206-3p
- mmu-miR-378b
- mmu-miR-463-3p
